GO term: UDP-glucose:glycoprotein glucosyltransferase activity
Species: Macaca mulatta
Database: Gene Ontology annotations
Description: Catalysis of the addition of UDP-glucose on to asparagine-linked (N-linked) oligosaccharides of the form Man7-9GlcNAc2 on incorrectly folded glycoproteins.
Identifier: GO:0003980
Synonyms: UGGT activity
Parent terms: is a UDP-glucosyltransferase activity
Aspect: molecular function
Evidence codes: IBA biological aspect of ancestor; IEA electronic annotation

Genes annotated directly (2):
- UGGT2 (UDP-glucose glycoprotein glucosyltransferase 2): enables, IEA; IBA
- UGGT1 (UDP-glucose glycoprotein glucosyltransferase 1): enables, IEA; IBA
